Transcription factor: HOXA7 (homeobox A7)
Species: Homo sapiens
Database: TransmiR v3, ChIP-seq

Level 1: binding at a predicted promoter (6):
- hsa-mir-12136
- hsa-mir-3193
- hsa-mir-4530
- hsa-mir-5087
- hsa-mir-5188
- hsa-mir-6077

Level 2: binding at a promoter supported by high-throughput data (3):
hsa-mir-612, hsa-mir-937, hsa-mir-4512
